Gene set: PC(20:1(11Z)/18:4(6Z,9Z,12Z,15Z))
Species: Homo sapiens
Database: Harmonizome dataset HMDB Metabolites of Enzymes
Link: http://www.hmdb.ca/metabolites/HMDB08306
Set type: metabolite
Association: protein-metabolite associations by manual literature curation
Measurement: association by literature curation

Genes (77):
- ATP10B (ATPase phospholipid transporting 10B (putative))
- ATP8B1 (ATPase phospholipid transporting 8B1)
- PLA2G6 (phospholipase A2 group VI)
- PLA2G4B (phospholipase A2 group IVB)
- PITPNA (phosphatidylinositol transfer protein alpha)
- PLA2G4C (phospholipase A2 group IVC)
- CHKA (choline kinase alpha)
- PLA2G2A (phospholipase A2 group IIA)
- PITPNM1 (phosphatidylinositol transfer protein membrane associated 1)
- ATP11A (ATPase phospholipid transporting 11A)
- LRAT (lecithin retinol acyltransferase)
- PLD3 (phospholipase D family member 3)
- PLSCR3 (phospholipid scramblase 3)
- PLA2G4E (phospholipase A2 group IVE)
- PITPNM2 (phosphatidylinositol transfer protein membrane associated 2)
- SGMS2 (sphingomyelin synthase 2)
- PLA2G12A (phospholipase A2 group XIIA)
- PCTP (phosphatidylcholine transfer protein)
- PLA2G1B (phospholipase A2 group IB)
- PLA2G2E (phospholipase A2 group IIE)
- SGMS1 (sphingomyelin synthase 1)
- PLD6 (phospholipase D family member 6)
- ATP8A2 (ATPase phospholipid transporting 8A2)
- LPCAT2 (lysophosphatidylcholine acyltransferase 2)
- ATP8A1 (ATPase phospholipid transporting 8A1)
- APOA5 (apolipoprotein A5)
- BDH1 (3-hydroxybutyrate dehydrogenase 1)
- PLSCR4 (phospholipid scramblase 4)
- ATP11C (ATPase phospholipid transporting 11C (ATP11C blood group))
- PLCD3 (phospholipase C delta 3)
- PTDSS1 (phosphatidylserine synthase 1)
- LPCAT3 (lysophosphatidylcholine acyltransferase 3)
- PCYT1B (phosphate cytidylyltransferase 1B, choline)
- ABCB4 (ATP binding cassette subfamily B member 4)
- PLA2G4D (phospholipase A2 group IVD)
- LPCAT1 (lysophosphatidylcholine acyltransferase 1)
- PLA2G2D (phospholipase A2 group IID)
- PEBP1 (phosphatidylethanolamine binding protein 1)
- PLA2G2F (phospholipase A2 group IIF)
- PLA2G5 (phospholipase A2 group V)
- PLA2G12B (phospholipase A2 group XIIB)
- PLD4 (phospholipase D family member 4)
- LYPLA2 (lysophospholipase 2)
- PCYT1A (phosphate cytidylyltransferase 1A, choline)
- CLC (Charcot-Leyden crystal galectin)
- PLA2G3 (phospholipase A2 group III)
- PEMT (phosphatidylethanolamine N-methyltransferase)
- CHPT1 (choline phosphotransferase 1)
- PLB1 (phospholipase B1)
- ATP8B3 (ATPase phospholipid transporting 8B3)
- PLA2G10 (phospholipase A2 group X)
- PLA2G15 (phospholipase A2 group XV)
- PLA2G2C (phospholipase A2 group IIC)
- MOGAT2 (monoacylglycerol O-acyltransferase 2)
- PLTP (phospholipid transfer protein)
- ATP8B2 (ATPase phospholipid transporting 8B2)
- PLSCR1 (phospholipid scramblase 1)
- PLD2 (phospholipase D2)
- PLD1 (phospholipase D1)
- ATP8B4 (ATPase phospholipid transporting 8B4 (putative))
- PLA2G4A (phospholipase A2 group IVA)
- SCGB1A1 (secretoglobin family 1A member 1)
- CEPT1 (choline/ethanolamine phosphotransferase 1)
- PLA2G4F (phospholipase A2 group IVF)
- ATP10A (ATPase phospholipid transporting 10A (putative))
- PLSCR2 (phospholipid scramblase 2)
- PLSCR5 (phospholipid scramblase family member 5)
- LCAT (lecithin-cholesterol acyltransferase)
- ARFGAP1 (ARF GTPase activating protein 1)
- PITPNB (phosphatidylinositol transfer protein beta)
- PITPNM3 (PITPNM family member 3)
- LYPLA1 (lysophospholipase 1)
- ATP9A (ATPase phospholipid transporting 9A)
- ATP10D (ATPase phospholipid transporting 10D (putative))
- PEBP4 (phosphatidylethanolamine binding protein 4)
- ATP11B (ATPase phospholipid transporting 11B (putative))
- PNPLA6 (patatin like domain 6, lysophospholipase)
